Phenotype: female genital primordium (male)
Species: Drosophila melanogaster
Database: FlyBase phenotype annotations (phenotypic class, or the anatomical structure affected)
Description: Female genital primordium of the male genital disc. it does not expand much during larval development and constitutes a relatively small part of the disc.
Identifier: FBbt:00001788
Synonyms: male repressed primordium; repressed female genital primordium; RFP; rfp
Parent terms: is a repressed genital primordium; is a female genital primordium; part of male genital disc; part of male organism

Genes whose perturbation gives this phenotype (1):
- tra2 (transformer 2): tra2<ts1> (heat sensitive) PMID:11245569; tra2<ts1> (somatic clone) PMID:11245569
